# hypertrophic cardiomyopathy 3

Organism: Saccharomyces cerevisiae S288C
Source: Alliance of Genome Resources disease annotations
Evidence codes: IEA electronic annotation

A familial hypertrophic cardiomyopathy that has material basis in heterozygous mutation in the alpha-tropomyosin gene (TPM1) on chromosome 15q22.

Associated genes (1):
- TPM1 (tropomyosin TPM1): implicated via orthology, IEA based on TPM1 (Hsa), Tpm1 (Mmu)

Identifier: DOID:0110309
Synonyms: cardiomyopathy familial hypertrophic 3; CMH3
Parent terms: is a familial hypertrophic cardiomyopathy
